Organism: Rattus norvegicus
Source: Rat Genome Database, Mammalian Phenotype annotations

Genes whose perturbation gives this phenotype (1):
- Slc9a6 (solute carrier family 9 member A6): PMID:34928329

Phenotype: shortened head
reduced anterior-posterior length of the head
Identifier: MP:0000435
Parent terms: is a abnormal head shape
